Gene list: CD4 deficiency
Species: Homo sapiens
Database: Enrichr library Rare Diseases AutoRIF ARCHS4 Predictions
Set type: genes associated with a disease
Resource: https://amp.pharm.mssm.edu/geneshot/

Genes (200):
LCP2 SP110 IKZF1 PTK2B PIK3R5 OSCAR CD3E MOB3A NINJ1 TNF STXBP2 ADGRE5 AOAH LILRB3 TNFRSF14 MYO1G ICAM1 CTSZ FERMT3 IL16 SIGLEC9 ARHGAP27 WIPF1 APOL3 SPI1
OASL GPR132 EFHD2 CYTH1 SLC15A3 TNIP1 ARHGAP25 SLAMF1 ARHGAP30 LAPTM5 EPSTI1 NCKAP1L GBP2 ITGAX CYTIP NFKB1 ZNFX1 STAT5A TMC6 EHD1 ARAP1 IRF9 SQOR ELF4 ARID5A
PARVG AMPD3 CORO1A SBNO2 APOBR LCP1 PSTPIP1 PIK3CD ARHGAP45 HELZ2 DENND1C CASP4 TYMP TLR2 PSD4 PTPRC AKNA ADORA2A VAV1 LILRB4 MSC TAP1 GRK2 DEF6 TNFRSF1B
STAT6 PTPN6 TRIM25 CCR5 CD68 PARP14 LPXN TRAF1 TAGAP PLEKHO2 CYBA OAS1 TRIM22 PLEKHO1 BCL3 RASAL3 TLR8 TNFAIP2 SASH3 MGAT1 LITAF EMILIN2 RPS6KA1 JAK3 STX11
PIM3 ARHGAP4 WAS UNC93B1 ISG20 MAN2B1 ZC3H12A LILRB1 APOL6 RIN3 KLF13 TNFAIP8 TCIRG1 IRF5 IRF7 CYTH4 CCDC88B PRKCD LSP1 LGALS9 HCLS1 NFKBIE ADAM8 RAPGEF1 MX2
HLA-DRB1 RELB CSK RHOG SAMSN1 CD53 ADA2 ADCY7 RASSF5 THEMIS2 RNF19B NCF2 PILRA SLAMF7 B2M C5AR1 SOCS1 SIGLEC1 CD40 NOD2 IL10RA PPP1R18 NCF1B APBB1IP DOCK2
CD48 LYN CTSS NFKB2 CD274 BATF FMNL1 HLA-E CD4 CCR1 ARRB2 IL4R DOCK8 HLA-B GMIP FGR OGFR HLA-A OAS2 SH3BP1 SELPLG ARHGEF1 RUNX3 SECTM1 LILRA6
SLC43A2 PLCB2 GPSM3 NLRC5 MYO9B IRF1 PIK3AP1 RAC2 ADGRE2 VASP NCF1 PPM1M ARHGAP9 DHX58 PARP12 NCF1C GRAMD1A SMAP2 HCK DUSP2 BTG1 CDC42SE1 PARP10 LILRB2 IFI35
